# DMRT3 (doublesex and mab-3 related transcription factor 3)

Organism: Homo sapiens
Source: ChEA3, Enrichr query co-occurrence library
Content: the 300 genes that most often appear with the factor in gene lists submitted for enrichment analysis

Co-occurring genes (292):
LHX2, DMRTA2, DMRT2, EMX2, PAX6, SLC6A2, LHX9, MECOM, OTX1, EN1, DMRT1, LEF1, NR2F2, MEIS1, BARHL2, PAX7, GATA3, MSX2, FEZF2, ONECUT2, SP8, PAX2, OTX2, TFAP2A, EBF3,
SOX9, FOXA1, PAX3, PITX2, OSER1, SHOX2, POU4F1, NRN1, TFAP2C, CHD6, UBA2, FOXG1, EOMES, SOX2, LMX1A, GATA4, EBF2, LMX1B, EBF1, FOXC1, RORA, IRX5, SIX1, LPAR1, AURKB,
ISL1, ZIC1, ALX4, PROX1, DLX6, IRX3, CYP26A1, SIX2, PITX1, FOXP2, ESRRG, RFX4, TWIST1, NR2F1, EYA2, EMX1, EN2, HAND1, GBX2, CACNA1A, DLX2, BHLHE22, TBX15, PAX9, ZIC2,
PAX5, LHX5, SFRP1, BCL11B, EGR3, IRX2, DLX1, MAFB, TINAGL1, FGFR2, SOX21, NR2E1, BCL11A, NR4A2, ANK1, FOXD3, SLIT2, UNCX, RUNX1, VAX1, HOXD13, CBLN1, SALL1, CELSR1, ZIC4,
HOXC13, MSX1, TBX4, FLT1, NPTX2, BARX1, SULF1, HHAT, PRDM16, LHFPL3, DLEC1, PRRX1, ZBTB16, PCDH8, BMP7, CADPS2, DLX5, FEZF1, TFAP2B, FOXB1, GATA2, GLI2, IGFBP5, WT1, NR5A1,
PRDM1, GATA6, PDGFRA, LHX1, NTRK2, NPRL3, HOXA7, NEUROG2, TBX3, FZD9, NELL1, ONECUT1, MNX1, BHLHE40, ZFHX3, PTP4A3, HOXD11, INSM1, FOXF2, LOXL2, POU3F2, POU3F1, GLIS3, GAD1, CUX2,
PXDN, ALX1, LRIG1, WNT7B, POU3F3, LHX6, NFIX, KLF4, GSC, NEUROG1, ATF3, HOXD10, CNTNAP2, SOX1, HNF1B, TBX2, PRDM6, FOXA2, NFATC2, DLX3, MEIS2, TBR1, ASCL1, TLX3, SEMA6D,
FZD10, HOXA10, HOXC10, LGALSL, EPHA7, EPAS1, LBX1, PLPPR3, TAL1, FLRT2, ZIC5, BDNF, ADAM12, ID4, IRX1, NELL2, SOX17, SIM2, SIX3, CXCR4, SATB2, TBXT, NEUROD1, SOX6, ABTB3,
NTN1, HOXB3, GFI1, HOXD8, HOXA5, OLIG2, GSX1, HOOK2, SOX11, HOXD9, MLF2, PDE10A, NFIB, FOXC2, HMX1, KCNA1, FLI1, CYP1B1, BMP2, NFIA, SIM1, NR5A2, SOX5, MAF, ALDH1A2,
OLIG3, COL2A1, HOXC8, NR4A3, CCND2, BARX2, FOXQ1, SALL3, TLX1, SFRP2, RSPO1, S100G, CYP26B1, CXCL14, HLX, ZFHX4, CDH6, NRG1, HAND2, TBX1, DDR2, FGFR3, CRABP1, LMO3, TBX18,
LGALS12, TAFA5, KCNK2, DBX1, PGR, ISLR2, EGR1, GSX2, CEBPA, SLIT1, GDF6, HOXB6, MKX, RORB, TCF7L2, HOXB2, TGFB2, HOXB13, DLK1, GFRA1, PCDH7, LRCH4, DLGAP2, FOS, GREM1,
HEY1, SDK1, PHOX2B, HMGA2, PCDH17, NMNAT2, LRP2, FOXE1, ISL2, CDH4, ELAVL2, IRX4, NCOA3, BCL6, PRKRA, PAPPA, BARHL1
